# GSTA4

Organism: Homo sapiens
Source: miEAA, NPInter mature

microRNAs (17):
hsa-miR-1183, hsa-miR-1277-3p, hsa-miR-185-3p, hsa-miR-29a-3p, hsa-miR-29b-2-5p, hsa-miR-29c-3p, hsa-miR-302a-3p, hsa-miR-376c-3p, hsa-miR-450b-3p, hsa-miR-514a-3p, hsa-miR-514b-3p, hsa-miR-641, hsa-miR-655-3p, hsa-miR-711, hsa-miR-767-3p, hsa-miR-769-3p, hsa-miR-943
